Organism: Caenorhabditis briggsae
Source: WormBase anatomy annotations

Genes expressed here (1):
- Cbr-catp-1 (Protein CBR-CATP-1): WBPaper00029059

Structure: P4.p hermaphrodite
descendent cell of post-embryonic blast cell P4, posterior, in hermaphrodite.
Identifier: WBbt:0008117
Parent terms: is a P4.p; is a vulval precursor cell
